27-hydroxycholesterol
Homo sapiens, Harmonizome dataset CTD Gene-Chemical Interactions

Link: http://ctdbase.org/detail.go?type=chem&acc=C076996
Set type: chemical
Association: gene-chemical associations by manual literature curation
Measurement: association by literature curation

Genes (30):
ABCA1, ABCG1, APOA1, APP, ARC, BACE1, CCL3, CCL4, CES1, CYP27A1, CYP7A1, CYP7B1, ESR1, ESR2, GRIN1, GRIN2A, HMGCR, IL1B, IL6, LCAT, LDLR, LIPE, NPC1, NR5A1, PGR,
SMPD2, SNCA, SRC, STAR, TGFB1
